Gene set: REACTOME_DNA_REPAIR
Species: Mus musculus
Database: MSigDB 2026.2.Mm, Reactome pathways
Description: DNA Repair
Exact source: R-MMU-73894

Members (360):
Abl1, Abraxas1, Acd, Actg1, Actl6a, Actr5, Actr8, Adprs, Adrm1, Alkbh5, Apbb1, Apex1, Aqr, Atm, Atrip, Babam1, Babam2, Bap1, Bard1, Baz1b, Blm, Brca1, Brca2, Brcc3, Brip1,
Ccna1, Ccna2, Ccnh, Cdk2, Cdk7, Cenps, Cenpx, Cetn2, Chd1l, Chek1, Chek2, Clspn, Cops2, Cops3, Cops4, Cops5, Cops6, Cops7a, Cops7b, Cops8, Cul4a, Cul4b, Dclre1a, Dclre1b, Dclre1c,
Ddb1, Ddb2, Dna2, Dtl, Eme1, Eme2, Ercc1, Ercc2, Ercc3, Ercc4, Ercc5, Ercc6, Ercc8, Exo1, Eya1, Eya2, Eya3, Eya4, Faap100, Faap20, Faap24, Fan1, Fanca, Fancb, Fancc,
Fancd2, Fance, Fancf, Fancg, Fanci, Fancl, Fancm, Fen1, Fignl1, Firrm, Fto, Gen1, Gps1, Gtf2h1, Gtf2h2, Gtf2h3, Gtf2h4, Gtf2h5, H2ab1, H2ab2, H2ab3, H2ac1, H2ac10, H2ac11, H2ac12,
H2ac13, H2ac15, H2ac18, H2ac19, H2ac20, H2ac22, H2ac23, H2ac24, H2ac4, H2ac6, H2ac7, H2ac8, H2aj, H2ax, H2az2, H2bc1, H2bc11, H2bc12, H2bc13, H2bc15, H2bc18, H2bc21, H2bc22, H2bc23, H2bc24,
H2bc26, H2bc27, H2bc3, H2bc4, H2bc6, H2bc7, H2bc8, H2bc9, H3f4, H4c1, H4c11, H4c12, H4c14, H4c16, H4c17, H4c18, H4c2, H4c3, H4c4, H4c6, H4c8, H4c9, Herc2, Hus1, Ino80,
Ino80b, Ino80c, Ino80d, Ino80e, Isg15, Isy1, Kat5, Kdm4a, Kdm4b, Kpna2, Kpna2rt, Lig1, Lig3, Lig4, Mad2l2, Mapk8, Mbd4, Mcrs1, Mdc1, Mlh1, Mnat1, Mpg, Mre11a, Msh2, Msh3,
Msh6, Mus81, Mutyh, Nbn, Neil1, Neil2, Neil3, Nfrkb, Nhej1, Nploc4, Nsd2, Nthl1, Ogg1, Palb2, Parg, Parp1, Parp2, Paxip1, Pclaf, Pcna, Phf6, Pias1, Pias3, Pias4, Pms2,
Pnkp, Polb, Pold1, Pold2, Pold4, Pole, Pole2, Pole3, Pole4, Polh, Polk, Poll, Polm, Poln, Polq, Polr2a, Polr2b, Polr2c, Polr2d, Polr2e, Polr2f, Polr2g, Polr2h, Polr2i, Polr2k,
Polr2l, Pot1a, Ppie, Ppp4c, Ppp4r2, Ppp5c, Prkdc, Prpf19, Psma1, Psma2, Psma3, Psma4, Psma5, Psma6, Psma7, Psmb1, Psmb2, Psmb3, Psmb4, Psmb5, Psmb6, Psmb7, Psmc1, Psmc2, Psmc3,
Psmc4, Psmc5, Psmc6, Psmd1, Psmd11, Psmd12, Psmd13, Psmd14, Psmd2, Psmd3, Psmd6, Psmd7, Psmd8, Rad1, Rad17, Rad18, Rad23a, Rad23b, Rad50, Rad51, Rad51ap1, Rad51b, Rad51c, Rad51d, Rad52,
Rad9a, Rad9b, Rbbp8, Rbx1, Rchy1, Rev1, Rev3l, Rfc1, Rfc2, Rfc3, Rfc4, Rfc5, Rhno1, Rif1, Rmi1, Rmi2, Rnf111, Rnf168, Rnf4, Rnf8, Rpa1, Rpa2, Rpa3, Rps27a, Ruvbl1,
Sirt6, Slx1b, Slx4, Smarca5, Smug1, Spidr, Sprtn, Sumo1, Sumo2, Sumo3, Tcea1, Tdg, Tdp1, Tdp2, Terf1, Terf2, Terf2ip, Tfpt, Timeless, Tipin, Top3a, Topbp1, Trim25, Trp53, Trp53bp1,
Uba52, Uba52rt, Uba7, Ubb, Ubc, Ube2b, Ube2i, Ube2l6, Ube2n, Ube2t, Ube2v2, Ubxn1, Ufd1, Uimc1, Ung, Usp1, Usp10, Usp43, Usp45, Usp7, Uvssa, Vcp, Wdr48, Wrn, Xab2,
Xpa, Xpc, Xrcc1, Xrcc2, Xrcc3, Xrcc4, Xrcc5, Xrcc6, Yy1, Zfp830
